Set: PMC7097452 F2
Species: Homo sapiens
Database: Enrichr library PFOCR Pathways 2023
Study: PMC7097452
Set type: genes read from a pathway figure of a published paper
Resource: https://pfocr.wikipathways.org/

Genes (32):
TGFB1, TREM1, HRG, APOBEC3, CEACAM8, TGFBI, CD300C2, DCSTAMP, TNF, CD24, DDIT4, PRIM1, LSS, ADGRE3, HTR4, CXCL8, G0S2, RGS13, APOBEC3B, FFAR2, IL36RN, EHD1, TP53, TGM2, LAT2,
MAFF, CX3CR1, CCRL2, CD300C, CKS2, NINJ1, RGS1
